# MAPK cascade

Organism: Homo sapiens
Source: miEAA, miRPathDB GO Biological process mature

microRNAs (51):
hsa-miR-125b-5p, hsa-miR-214-3p, hsa-miR-132-3p, hsa-miR-140-5p, hsa-miR-196b-3p, hsa-miR-27a-3p, hsa-miR-494-3p, hsa-miR-200b-3p, hsa-miR-224-5p, hsa-miR-200a-3p, hsa-miR-34a-5p, hsa-miR-451a, hsa-miR-181a-5p, hsa-miR-625-5p, hsa-miR-206, hsa-miR-205-5p, hsa-miR-146a-5p, hsa-miR-200c-3p, hsa-miR-125a-5p, hsa-miR-199a-5p, hsa-miR-133b, hsa-miR-126-3p, hsa-miR-203a-3p, hsa-miR-19a-3p, hsa-miR-182-5p,
hsa-miR-128-3p, hsa-miR-378a-3p, hsa-miR-145-5p, hsa-miR-9-3p, hsa-miR-100-5p, hsa-miR-574-3p, hsa-miR-223-3p, hsa-miR-9-5p, hsa-miR-139-5p, hsa-miR-185-5p, hsa-miR-138-5p, hsa-miR-135a-5p, hsa-miR-31-5p, hsa-miR-21-5p, hsa-miR-487b-3p, hsa-miR-199a-3p, hsa-miR-429, hsa-miR-29b-3p, hsa-miR-144-3p, hsa-miR-29a-3p, hsa-miR-124-3p, hsa-miR-96-5p, hsa-miR-22-3p, hsa-miR-107, hsa-miR-101-3p,
hsa-miR-141-3p
